# Minor Salivary Gland Male 50-59

Organism: Homo sapiens
Source: Enrichr library GTEx Tissues V8 2023
Set type: genes expressed above or below average in a tissue or tissue sample
Resource: https://gtexportal.org/home/

Up-regulated or higher (100):
HTR3A, ZG16B, SH3BP4, GALNT4, SLC6A14, DNASE2B, PRR4, LTF, TNFSF15, TMED3, TMEM200C, CREB3L1, TRPV4, MUC5B, DEFB1, AQP5, AMTN, FDCSP, FBN3, MMP3, PIP, BIK, JCHAIN, AZGP1, CRACR2A,
TNFRSF11A, CXCL17, CHST9, WFDC2, APCDD1L, GPRC6A, PAX3, EHF, C6orf58, SPDEF, SCNN1A, LYZ, MUC7, TFCP2L1, BPIFB2, NKX2-6, SLPI, TCN1, GLYATL2, LHX8, MUC16, ALX1, TOX3, ENPP3, CRISP3,
BPIFB6, LCN2, GALNT6, AGR2, NAALADL2, GOLM1, AGFG2, ATP6V1B1, KRT76, XBP1, RNASE8, VTCN1, PIGR, GALNT3, KCNN4, TMEM63A, PLEKHS1, FAM3D, LPO, CRACR2B, CCL28, ANKRD36C, LRRC26, CEP41, STATH,
VGLL1, PLPP2, SLITRK6, CCDC160, MMP7, OTX1, ASCL3, SMR3B, FUT2, ODAM, MRGPRX3, ALDH1A3, PROM1, SPINK14, MUC19, SVOPL, MLPH, RUNX1, RAD51B, KRT7, ELF5, GALE, SOX9, ZNF552, PRR27
